GO term: mitochondrial tRNA 3'-end processing
Species: Homo sapiens
Database: Gene Ontology annotations
Description: The process in which the 3' end of a pre-tRNA molecule is converted to that of a mature tRNA in the mitochondrion.
Identifier: GO:1990180
Synonyms: tRNA 3' processing in mitochondria; tRNA 3' processing in mitochondrion; tRNA 3'-end processing in mitochondria
Parent terms: is a mitochondrial RNA 3'-end processing; is a tRNA 3'-end processing; is a mitochondrial tRNA processing
Aspect: biological process
Evidence codes: IBA biological aspect of ancestor; IDA direct assay; IMP mutant phenotype; TAS traceable author statement

Genes annotated directly (4):
- ELAC2 (elaC ribonuclease Z 2): involved in, IMP PMID:21593607; IMP PMID:21857155; IBA
- HSD17B10 (hydroxysteroid 17-beta dehydrogenase 10): involved in, IDA PMID:29040705
- TRMT10C (tRNA methyltransferase 10C, mitochondrial RNase P subunit): involved in, IDA PMID:29040705
- TRNT1 (tRNA nucleotidyl transferase 1): involved in, IDA PMID:11504732; TAS; IBA
